Organism: Homo sapiens
Source: Enrichr library Virus-Host PPI P-HIPSTer 2020
Set type: human proteins that interact, or are predicted to interact, with a virus or viral protein
Resource: http://phipster.org/

Genes (37):
- ARHGEF11 (Rho guanine nucleotide exchange factor 11)
- ARHGEF4 (Rho guanine nucleotide exchange factor 4)
- ATM (ATM serine/threonine kinase)
- BAG3 (BAG cochaperone 3)
- CD8A (CD8 subunit alpha)
- DAAM1 (dishevelled associated activator of morphogenesis 1)
- DIAPH1 (diaphanous related formin 1)
- DIDO1 (death inducer-obliterator 1)
- ENAH (ENAH actin regulator)
- ESPN (espin)
- ESR1 (estrogen receptor 1)
- EVL (Enah/Vasp-like)
- EZR (ezrin)
- FASLG (Fas ligand)
- FMNL1 (formin like 1)
- GRB2 (growth factor receptor bound protein 2)
- KDM6B (lysine demethylase 6B)
- MEX3C (mex-3 RNA binding family member C)
- NAF1 (nuclear assembly factor 1 ribonucleoprotein)
- NFATC4 (nuclear factor of activated T cells 4)
- PDE4D (phosphodiesterase 4D)
- PFAS (phosphoribosylformylglycinamidine synthase)
- RBM15 (RNA binding motif protein 15)
- SFN (stratifin)
- SRC (SRC proto-oncogene, non-receptor tyrosine kinase)
- SRPK2 (SRSF protein kinase 2)
- STAT1 (signal transducer and activator of transcription 1)
- STAT3 (signal transducer and activator of transcription 3)
- VARS1 (valyl-tRNA synthetase 1)
- WASF1 (WASP family member 1)
- YLPM1 (YLP motif containing 1)
- YWHAB (tyrosine 3-monooxygenase/tryptophan 5-monooxygenase activation protein beta)
- YWHAE (tyrosine 3-monooxygenase/tryptophan 5-monooxygenase activation protein epsilon)
- YWHAG (tyrosine 3-monooxygenase/tryptophan 5-monooxygenase activation protein gamma)
- YWHAH (tyrosine 3-monooxygenase/tryptophan 5-monooxygenase activation protein eta)
- YWHAQ (tyrosine 3-monooxygenase/tryptophan 5-monooxygenase activation protein theta)
- YWHAZ (tyrosine 3-monooxygenase/tryptophan 5-monooxygenase activation protein zeta)

Gene list: Hepatitis C virus genotype 4 E1 protein
